# nuclear envelope protrusion present during mitotic interphase

Organism: Schizosaccharomyces pombe
Source: PomBase single-locus phenotype annotations

A physical cellular phenotype observed in the vegetative growth phase of the life cycle in which the nuclear envelope has one or more extensions that protrude into the cytoplasm during interphase of the mitotic cell cycle.

Genes whose perturbation gives this phenotype (1):
- nem1 (Nem1-Spo7 phosphatase complex catalytic subunit Nem1): nem1delta (deletion, microscopy) PMID:32848252

Further genes annotated to more specific terms (1):
- mto1 (gamma tubulin complex linker Mto1)

Identifier: FYPO:0004725
Synonyms: nuclear envelope protrusion present during interphase; nuclear envelope protrusion present during interphase during vegetative growth; protruding nuclear envelope during mitotic interphase
Parent terms: is a abnormal nuclear envelope morphology during vegetative growth
Child terms with annotated genes: long nuclear microtubules protruding through nuclear envelope during interphase (1)
